# abnormal embryonic cloaca morphology

Organism: Mus musculus
Source: Mouse Genome Informatics, Mammalian Phenotype annotations of single-gene genotypes

any structural anomaly of the endoderm-lined chamber that develops as pouch-like dilation of the caudal end of the hindgut and receives the allantois ventrally and two mesonephric ducts laterally; caudally it ends blindly at the cloacal membrane formed by the union of proctodeal (anal pit) ectoderm and cloacal endoderm, with no intervening mesoderm

Genes whose perturbation gives this phenotype (1):
- Dact1 (dishevelled-binding antagonist of beta-catenin 1): Dact1<tm1Yegc>/Dact1<tm1Yegc> PMID:20145239

Further genes annotated to more specific terms (6):
- Nog (noggin)
- Fgf10 (fibroblast growth factor 10)
- Cyp26a1 (cytochrome P450, family 26, subfamily a, polypeptide 1)
- Wdpcp (WD repeat containing planar cell polarity effector)
- Trp63 (transformation related protein 63)
- Efnb2 (ephrin B2)

Identifier: MP:0010115
Parent terms: is a abnormal embryonic tissue morphology
Child terms with annotated genes: abnormal septation of the cloaca (4); abnormal primitive urogenital sinus morphology (5)
